# Congenital adrenal hyperplasia due to 3-beta-hydroxysteroid dehydrogenase deficiency ORPHA:90791

Organism: Homo sapiens
Source: Enrichr library Orphanet Augmented 2021
Set type: genes associated with a disease
Resource: http://www.orphadata.org/

Genes (101):
A2M ABCG8 ACE2 ADGRF5 ADGRG7 ALDOB ALPI APOA4 APOB APOBEC1 AQP12B ARSL C1orf115 C2orf72 C3orf85 CDHR2 CDX1 CEACAM20 CLCA1 CLRN3 CPO CYP3A4 DEFA5 DEFA6 EDNRB
FABP1 GABRA2 GAPDHP33 GBA3 GCG GJB1 GUCA2A GUCA2B HAO2 HAPLN4 HSD3B1 HSD3B2 HSD3BP1 HSD3BP2 HSD3BP3 HSD3BP4 HSD3BP5 HTR4 ITGA9 KDR LRRC66 MAOA MEP1A MEP1B MOGAT2
MUC17 NAT2 NR1H4 NXPE1 NXPE2 NXPE4 OTC PCK1 PDGFRA PLA2G12B PLA2G2A PLPP3 PNLIPRP2 PPARGC1A PRAP1 PTPRD PYY RBP2 REG1A REG1B REG3A REG3G RETNLB RNF128 RNF186
SEC16B SEMA6D SGK2 SI SLC17A4 SLC22A24 SLC26A3 SLC2A2 SLC30A10 SLC39A5 SLC51B SLC5A4 SLC6A7 SLCO2B1 SORBS1 SSTR1 TCF21 TINAG TM4SF5 TM6SF2 TMEM82 TMIGD1 TREH UGT2A3 URAD
ZG16
